Organism: Xenopus tropicalis
Source: Alliance of Genome Resources disease annotations
Evidence codes: IEA electronic annotation

Associated genes (3):
- LOC116408818 (parathyroid hormone 4-like): implicated via orthology, IEA based on Pth (Rno)
- brd4 (bromodomain containing 4): implicated via orthology, IEA based on Brd4 (Mmu)
- polg2 (polymerase (DNA directed), gamma 2, accessory subunit): implicated via orthology, IEA based on Polg2 (Mmu)

Further genes annotated to more specific terms (7):
ammecr1, pik3r1, clcn5, clcn4, fam20a, fam20a.2, clcn3

Disease: nephrocalcinosis
A condition characterized by calcification of the renal tissue itself. It is usually seen in distal RENAL TUBULAR ACIDOSIS with calcium deposition in the DISTAL KIDNEY TUBULES and the surrounding interstitium. Nephrocalcinosis causes RENAL INSUFFICIENCY.
Identifier: DOID:12679
Synonyms: kidney disorder involving deposition of calcium and oxalate or phosphate in the renal tubules; nephrocalcinoses
Parent terms: is a calcinosis; is a kidney disease
Child terms with annotated genes: amelogenesis imperfecta type 1G (2); SHORT syndrome (1); low molecular weight proteinuria with hypercalciuric nephrocalcinosis (3); midface hypoplasia, hearing impairment, elliptocytosis, and nephrocalcinosis (1)
